# Congenital generalized hypercontractile muscle stiffness syndrome

Organism: Homo sapiens
Source: Orphanet rare diseases and associated genes

A rare defect of tropomyosin characterized by decreased fetal movements and generalized muscle stiffness at birth. Additional features include joint contractures, short stature, kyphosis, dysmorphic features, temperature dysregulation, and variably severe respiratory involvement with hypoxemia. Muscle biopsy shows mild myopathic features.

Associated genes (1):
- TPM3 (tropomyosin 3): disease-causing germline mutation(s) (gain of function), PMID:26418456

Identifier: ORPHA:476406
Parent terms: is a Malformation syndrome with short stature; is a Hypercontractile muscle stiffness syndrome; is a Qualitative or quantitative defects of tropomyosin; is a Genetic malformation syndrome with short stature
